Gene list: BIOCARTA_BLYMPHOCYTE_PATHWAY
Species: Mus musculus
Database: MSigDB 2026.2.Mm, BioCarta pathways
Description: B Lymphocyte Cell Surface Molecules. B cells must communicate with their environment to participate in the immune system as the source of antigen-specific immunoglobulins. Cell surface proteins on B cells receive signals from the exterior, adhere to other cells, and transmit signals to other cells. Antigen recognized by a B cell's immunoglobulin is presented in MHC Class II to T cells during B cell activation. Cell surface immunoglobulins are a key to B cell function, assisting in the response of B cells to specific antigen recognized by that cell's immunoglobulin. CD54 (ICAM-1) is an adhesion molecule involved in the binding of B cells to other cell types and LFA-1 is an integrin adhesion protein with two subunits that binds to ICAM. CD35 and CD21 are receptors for complement factors that stimulate the B cell response when complement is activated. CD80 and CD40 bind to T cell proteins (CD28 and CD40L, respectively) to provide costimulatory signals in the B cell-T cell interaction required for B cell activation. CD45 is a protein tyrosine phosphatase that regulates activation of B cells and T cells through dephosphorylation of signaling factors. CD32 is a receptor for IgG Fc, and is also called FcgammaRII. The number of proteins on the surface of B cell proteins indicates the complexity of regulation of B cell activation.

Members (9):
Cd40 Cd40lg Cd80 Cr2 Fcgr2b Icam1 Itgal Itgb2 Ptprc
